# nitrilase activity

Organism: Saccharomyces cerevisiae S288C
Source: Gene Ontology annotations
Aspect: molecular function
Evidence codes: ISA sequence alignment

Catalysis of the reaction: a nitrile + H2O = a carboxylate + NH4+. Acts on a wide range of aromatic nitriles including (indole-3-yl)-acetonitrile and some aliphatic nitriles, and on the corresponding acid amides.

Genes annotated directly (1):
- NIT1 (Nit1p): enables, ISA PMID:10959838

Identifier: GO:0000257
Parent terms: is a hydrolase activity, acting on carbon-nitrogen (but not peptide) bonds, in nitriles
